# Goldberg-Shprintzen megacolon syndrome

Organism: Homo sapiens
Source: Orphanet rare diseases and associated genes

A rare multiple congenital anomalies/dysmorphic syndrome characterized by Hirschsprung disease, facial dysmorphism (sloping forehead, high arched eyebrows, long eyelashes, telecanthus/hypertelorism, ptosis, prominent ears, thick earlobes, prominent nasal bridge, thick philtrum, everted lower lip vermillion and pointed chin), global developmental delay, intellectual disability and variable cerebral abnormalities (focal or generalized polymicrogyria, or hypoplastic corpus callosum).

Associated genes (1):
- KIFBP (kinesin family binding protein): disease-causing germline mutation(s) (loss of function), PMID:15883926 PMID:23427148

Identifier: ORPHA:66629
Parent terms: is a Rare disorder with Hirschsprung disease as a major feature; is a Rare disorder with ptosis; is a Orofacial clefting syndrome; is a Multiple congenital anomalies/dysmorphic syndrome-intellectual disability; is a Rare disease involving intestinal motility; is a Genetic multiple congenital anomalies/dysmorphic syndrome-intellectual disability
